Organism: Canis lupus familiaris
Source: Gene Ontology annotations
Aspect: biological process
Evidence codes: IBA biological aspect of ancestor; IEA electronic annotation

Genes annotated directly (1):
- PNKP (polynucleotide kinase 3'-phosphatase): involved in, IBA

Genes annotated directly: involved in, IEA; IBA (5):
MPG, MUTYH, NEIL1, NEIL3, XRCC1

Genes annotated directly: involved in, IEA (19):
A0A8I3MZF9, A0A8I3PR69, DNA2, FEN1, LIG1, LIG3, LIG4, NEIL2, NTHL1, OGG1, POLG, POLQ, RPS3, SMUG1, TDG, UNG, USP47, WRN, XRCC4

Genes annotated directly: involved in, IBA; IEA (8):
A0A8I3NBB6, APEX1, APEX2, HUWE1, POLB, RPA3, XNDC1, XPA

Further genes annotated to more specific terms (2):
POLE, POLL

GO term: base-excision repair
In base excision repair, an altered base is removed by a DNA glycosylase enzyme, followed by excision of the resulting sugar phosphate. The small gap left in the DNA helix is filled in by the sequential action of DNA polymerase and DNA ligase.
Identifier: GO:0006284
Synonyms: BER
Parent terms: is a DNA repair
Child terms with annotated genes: base-excision repair, AP site formation (5); base-excision repair, gap-filling (2)
